Organism: Homo sapiens
Source: Enrichr library Rummagene kinases
Set type: gene sets mined from supplementary tables of open-access papers
Resource: https://rummagene.com/

Genes (31):
IPO13, TMEM53, HYI, DMAP1, PLK3, ATP6V0B, KDM4A, ARTN, DPH2, PTPRF, MPL, CFAP57, ELOVL1, CDC20, ARMH1, CCDC24, MED8, TMEM125, TIE1, RPS8, PTCH2, ST3GAL3, KLF17, ERI3, BTBD19,
KIF2C, SZT2, B4GALT2, DYNLT4, RNF220, SLC6A9

Gene set: PMC5189935-pmed.1002201.s013.xlsx-HR-HER2- Amplification-1P34 1 ERBB2
Study: PMC5189935
